PMC5954032 F1
Homo sapiens, Enrichr library PFOCR Pathways 2023

Study: PMC5954032
Set type: genes read from a pathway figure of a published paper
Resource: https://pfocr.wikipathways.org/

Genes (12):
CAT, CD19, CD28, CTLA4, DEPTOR, ICOS, MLST8, MTOR, PDK1, PTEN, RHEB, RICTOR
